DD1(WBbt:0004839)
Caenorhabditis elegans, WormEnrichr library Anatomic Associations WormBase 2018

Set type: genes associated with an anatomical structure

Genes (9):
ced-10 npr-1 unc-46 efn-2 ceh-16 coq-8 unc-47 unc-25 lev-8
